Organism: Homo sapiens
Source: Probes & Drugs

Targets (7):
- TAF1 (TATA-box binding protein associated factor 1): inhibitor, antagonist; biochemical pActivity 7.89; cellular pActivity 6.01
- TAF1L (TATA-box binding protein associated factor 1 like): antagonist; biochemical pActivity 6.97
- CECR2 (CECR2 histone acetyl-lysine reader): biochemical pActivity 5.86
- BRD1 (bromodomain containing 1): inhibitor, antagonist; biochemical pActivity 8.22; cellular pActivity 6.28
- BRPF3 (bromodomain and PHD finger containing 3): biochemical pActivity 5.26
- BRPF1 (bromodomain and PHD finger containing 1): biochemical pActivity 5.5
- CREBBP (CREB binding lysine acetyltransferase): biochemical pActivity 5.82

Compound: BAY-299
